Organism: Homo sapiens
Source: Human Phenotype Ontology gene annotations

Genes with this phenotype in their diseases (1):
- NONO (non-POU domain containing octamer binding): Macrocephaly-intellectual disability-left ventricular non compaction syndrome (ORPHA:466791, frequent)

Further genes annotated to more specific terms (154):
ABCA1 ABCC9 ACTC1 ACTN2 ADAM17 ADAMTS19 AIP ALG9 ALPK3 ARL6 ARSK ATP6AP2 B3GAT3 BAG3 BBS1 BIN1 BUB1 BUB1B BUB3 C1QBP CACNA1D CAV3 CCDC28B CEP57 CHST3
CILK1 COG1 COL1A2 COQ7 COQ9 COX16 COX18 CYP11B1 CYP11B2 DBR1 DMD DST DTNA EMD EPG5 ESPN F8 FBXL4 FGFR1 FHL1 FKRP FLNC FOCAD FXN FZR1
GAA GATA5 GATA6 GLA GLRX5 GNB2 GNPTAB GTPBP3 GYS1 HADHA HADHB HCN4 HDAC4 HSD11B2 HYAL2 IFIH1 INSR JKAMP JPH2 KCNJ5 LDB3 LOX LRPPRC LZTR1 MEN1
MOGS MT-CO1 MT-CO2 MT-CO3 MT-CYB MT-ND1 MT-ND5 MT-ND6 MT-TC MT-TF MT-TH MT-TK MT-TL1 MT-TL2 MT-TQ MT-TS1 MT-TS2 MT-TV MT-TW MTX2 MYH6 MYH7 MYL2 MYL3 MYOZ2
MYPN NAXD NDUFS2 NEK8 NEXN NKX2-5 NOTCH1 NRAP PIGA PIGL PLN POLG POLG2 POMT1 POMT2 PSEN1 PSEN2 PTPN11 RIT1 RNU7-1 ROBO4 RRM2B RYR1 SCN5A SCO1
SDHA SDHAF1 SDHB SDHD SGSM3 SLC25A24 SLC25A4 SMAD3 SMAD6 SPEG SVIL SYT2 TAB2 TCAP TLL1 TNNI3 TNNT2 TPK1 TRIM63 TRIP13 TRMT10C TTN TTR TWNK WDPCP
WDR35 ZIC3 ZNF462 ZNF687

Phenotype: Abnormal left ventricle morphology
Any structural abnormality of the left ventricle of the heart.
Identifier: HP:0001711
Synonyms: Abnormal heart left ventricle morphology; Abnormality of the left ventricle; Left ventricular abnormality
Parent terms: is a Abnormal cardiac ventricle morphology
Child terms with annotated genes: Left ventricular hypertrophy (124); Abnormal left ventricular outflow tract morphology (28); Double outlet left ventricle (1); Left ventricular thrombus (1); Left ventricular dilatation (8)
